Organism: Homo sapiens
Source: Harmonizome dataset GeneRIF Biological Term Annotations
Set type: biological term
Association: gene-biological term associations from literature-supported statements describing functions of genes
Measurement: association by literature curation

Genes (58):
- ACKR3 (atypical chemokine receptor 3)
- ADGRB2 (adhesion G protein-coupled receptor B2)
- ADGRG1 (adhesion G protein-coupled receptor G1)
- ADGRG6 (adhesion G protein-coupled receptor G6)
- ADIPOQ (adiponectin, C1Q and collagen domain containing)
- ADORA3 (adenosine A3 receptor)
- ADRB2 (adrenoceptor beta 2)
- AGTR1 (angiotensin II receptor type 1)
- ARRB1 (arrestin beta 1)
- ARRB2 (arrestin beta 2)
- BDKRB2 (bradykinin receptor B2)
- CALCRL (calcitonin receptor like receptor)
- CASR (calcium sensing receptor)
- CCR5 (C-C motif chemokine receptor 5)
- CMKLR2 (chemerin chemokine-like receptor 2)
- CNR1 (cannabinoid receptor 1)
- CX3CL1 (C-X3-C motif chemokine ligand 1)
- CXCR1 (C-X-C motif chemokine receptor 1)
- CXCR2 (C-X-C motif chemokine receptor 2)
- EGF (epidermal growth factor)
- EGFR (epidermal growth factor receptor)
- GNB1 (G protein subunit beta 1)
- GNB3 (G protein subunit beta 3)
- GNG3 (G protein subunit gamma 3)
- GNRHR (gonadotropin releasing hormone receptor)
- GPBAR1 (G protein-coupled bile acid receptor 1)
- GPR143 (G protein-coupled receptor 143)
- GPR33 (G protein-coupled receptor 33)
- GPR50 (G protein-coupled receptor 50)
- GPR61 (G protein-coupled receptor 61)
- GRK2 (G protein-coupled receptor kinase 2)
- GRK4 (G protein-coupled receptor kinase 4)
- HTR2C (5-hydroxytryptamine receptor 2C)
- HTR6 (5-hydroxytryptamine receptor 6)
- INSR (insulin receptor)
- LDLR (low density lipoprotein receptor)
- NFATC2 (nuclear factor of activated T cells 2)
- NHERF1 (NHERF family PDZ scaffold protein 1)
- OXER1 (oxoeicosanoid receptor 1)
- P2RY12 (purinergic receptor P2Y12)
- PAQR3 (progestin and adipoQ receptor family member 3)
- PECAM1 (platelet and endothelial cell adhesion molecule 1)
- PIK3CG (phosphatidylinositol-4,5-bisphosphate 3-kinase catalytic subunit gamma)
- PIK3R6 (phosphoinositide-3-kinase regulatory subunit 6)
- PLCB2 (phospholipase C beta 2)
- PLCB3 (phospholipase C beta 3)
- PTGDR2 (prostaglandin D2 receptor 2)
- RAC1 (Rac family small GTPase 1)
- RAMP2 (receptor activity modifying protein 2)
- RASGRP4 (RAS guanyl releasing protein 4)
- RHO (rhodopsin)
- SASH1 (SAM and SH3 domain containing 1)
- SPTA1 (spectrin alpha, erythrocytic 1)
- SSTR2 (somatostatin receptor 2)
- TMED2 (transmembrane p24 trafficking protein 2)
- TSHR (thyroid stimulating hormone receptor)
- UFM1 (ubiquitin fold modifier 1)
- VN1R1 (vomeronasal 1 receptor 1)

Gene list: gpcr
